Organism: Homo sapiens
Source: Harmonizome dataset HPO Gene-Disease Associations
Set type: phenotype
Association: gene-phenotype associations by mapping disease genes to disease phenotypes
Measurement: association by data aggregation

Genes (93):
TWIST2, CAV1, ADAR, IRF5, ERCC4, BLM, PTEN, TCF4, COX7B, FANCE, MT-CO1, MT-TS2, FANCA, FANCM, CTSC, FANCB, PAX3, MITF, PCNT, SNAI2, TINF2, RAD51C, AKT1, SLC6A19, PALB2,
IKBKG, UBE2A, HFE, ABCB6, COL7A1, KRT14, MT-TL1, KLLN, NOP10, FANCF, MT-ND1, MT-ND5, FANCC, AIRE, SDHD, EDN3, MT-TQ, HCCS, MT-TW, KIT, TERT, RAB27A, MT-CO3, USB1, BTK,
SLX4, SOX10, FANCG, CTC1, ANTXR1, MT-TF, MT-CO2, CCN2, RTEL1, TMC8, ACP5, MT-TH, UROD, DKC1, KIAA0319L, BRCA2, CCR6, HLA-DRB1, TMC6, KRT5, MT-TS1, ERF, EDNRB, MC1R, FGFR2,
PIK3CA, TSC2, PTPN22, FANCL, FANCD2, ALAD, NRAS, WRAP53, TSC1, BRIP1, NHP2, SDHC, SDHB, FERMT1, TERC, MT-ND6, MT-ND4, FANCI

Gene set: hypopigmented skin patches
Link: http://compbio.charite.de/hpoweb/showterm?id=HP:0001053
